Gene list: abnormal liver bud morphology
Species: Mus musculus (genes given as human orthologs)
Database: Harmonizome dataset MPO Gene-Phenotype Associations
Description: any structural anomaly of the liver primordium formed as hepatoblasts delaminate from the anterior portion of the hepatic diverticulum and invade the adjacent septum transversum mesenchyme (Mammalian Phenotype Ontology, MP_0012235)
Link: http://www.informatics.jax.org/searches/Phat.cgi?id=MP:0012235
Set type: phenotype
Association: gene-phenotype associations from phenotyping studies of knockout mice
Measurement: association by various assays depending on phenotype

Genes (8):
- BMP4 (bone morphogenetic protein 4)
- GATA6 (GATA binding protein 6)
- HHEX (hematopoietically expressed homeobox)
- HLX (H2.0 like homeobox)
- ICMT (isoprenylcysteine carboxyl methyltransferase)
- MAP2K4 (mitogen-activated protein kinase kinase 4)
- MECOM (MDS1 and EVI1 complex locus)
- NCOA6 (nuclear receptor coactivator 6)
